GO term: dendrite membrane
Species: Gallus gallus
Database: Gene Ontology annotations
Description: The portion of the plasma membrane surrounding a dendrite.
Identifier: GO:0032590
Parent terms: is a neuron projection membrane; part of dendrite
Child terms with annotated genes: dendritic spine membrane (8)
Aspect: cellular component
Evidence codes: IBA biological aspect of ancestor; IEA electronic annotation

Genes annotated directly (4):
- KCNC1 (potassium voltage-gated channel subfamily C member 1): is active in, IBA | located in, IEA
- SGCE (sarcoglycan epsilon): located in, IEA
- DAGLA (diacylglycerol lipase alpha): is active in, IBA | located in, IEA
- LAMP5 (lysosomal associated membrane protein family member 5): located in, IEA

Genes annotated directly: is active in, IBA (12):
AKAP5 GABRA1 GABRA3 GABRA4 GABRA5 GABRA6 GABRE GABRG1 GABRG2 KCNB1 KCNC2 KCNC4

Further genes annotated to more specific terms (7):
- ATP6AP2 (ATPase H+ transporting accessory protein 2)
- CLCN2 (chloride voltage-gated channel 2)
- GPER1 (G protein-coupled estrogen receptor 1)
- SHISA6 (shisa family member 6)
- SHISA8 (shisa family member 8)
- SHISA9 (shisa family member 9)
- TRPV1 (transient receptor potential cation channel subfamily V member 1)
